Organism: Rattus norvegicus
Source: Rat Genome Database disease ontology annotations
Evidence codes: ISO sequence orthology; ISS sequence or structural similarity

Genes annotated directly (2):
- Slc34a3 (solute carrier family 34 member 3): ISO from ClinVar PMID:25741868
- Dhdds (dehydrodolichyl diphosphate synthase subunit): ISO from OMIM; ISO from ClinVar PMID:16199547; ISS from MouseDO

Disease: retinitis pigmentosa 59
A retinitis pigmentosa that has material basis in mutation in the DHDDS gene on chromosome 1p36.11.
Identifier: DOID:0110352
Synonyms: retinitis pigmentosa type 59; RP59
Parent terms: is a autosomal recessive disease; is a retinitis pigmentosa
